UDP-N-acetylglucosamine-dolichyl-phosphate N-acetylglucosaminephosphotransferase activity
Xenopus laevis, Gene Ontology annotations

Catalysis of the reaction: UDP-N-acetyl-D-glucosamine + dolichyl phosphate = UMP + N-acetyl-D-glucosaminyl-diphosphodolichol.

Identifier: GO:0003975
Synonyms: UDP-N-acetylglucosamine-dolichyl-phosphate N-acetylglucosamine-1-phosphate transferase activity
Parent terms: is a phosphotransferase activity, for other substituted phosphate groups
Aspect: molecular function
Evidence codes: IEA electronic annotation

Genes annotated directly (1):
- dpagt1.L (dolichyl-phosphate (UDP-N-acetylglucosamine) N-acetylglucosaminephosphotransferase 1 (GlcNAc-1-P transferase) L homeolog): enables, IEA
